# acylglycerone-phosphate reductase (NADP+) activity

Organism: Saccharomyces cerevisiae S288C
Source: Gene Ontology annotations
Aspect: molecular function
Evidence codes: EXP inferred from experiment; IBA biological aspect of ancestor; IEA electronic annotation; IMP mutant phenotype; RCA reviewed computational analysis

Catalysis of the reaction: 1-hexadecanoyl-sn-glycero-3-phosphate + NADP+ = 1-hexadecanoylglycerone 3-phosphate + H+ + NADPH.

Genes annotated directly (1):
- AYR1 (acylglycerone-phosphate reductase): enables, IMP PMID:10617610; EXP PMID:1512203; IEA; IBA; 2 more

Identifier: GO:0000140
Synonyms: 1-acyldihydroxyacetone-phosphate reductase activity
Parent terms: is a oxidoreductase activity, acting on the CH-OH group of donors, NAD or NADP as acceptor
